Organism: Homo sapiens
Source: Rat Genome Database disease ontology annotations
Evidence codes: EXP inferred from experiment; IAGP association of genotype and phenotype

Genes annotated directly (1):
- ZEB1 (zinc finger E-box binding homeobox 1): EXP from CTD; IAGP from ClinVar; IAGP from OMIM; 1 more

Disease: posterior polymorphous corneal dystrophy 3
A posterior polymorphous corneal dystrophy that has material basis in heterozygous mutation in the ZEB1 gene on chromosome 10p11.22.
Identifier: DOID:0110857
Synonyms: PPCD3
Parent terms: is a monogenic disease; is a posterior polymorphous corneal dystrophy
